# portal hypertension

Organism: Mus musculus
Source: Rat Genome Database disease ontology annotations
Evidence codes: IDA direct assay; IEP expression pattern; IMP mutant phenotype; ISO sequence orthology

Abnormal increase of resistance to blood flow within the hepatic PORTAL SYSTEM, frequently seen in LIVER CIRRHOSIS and conditions with obstruction of the PORTAL VEIN.

Genes annotated directly (54):
- Fgfr2 (fibroblast growth factor receptor 2): ISO PMID:8644008
- Cx3cr1 (C-X3-C motif chemokine receptor 1): ISO PMID:21347560
- Mtor (mechanistic target of rapamycin kinase): treatment, ISO PMID:24404143
- Hspb1 (heat shock protein family B (small) member 1): ISO from ClinVar PMID:12372593
- Dusp1 (dual specificity phosphatase 1): ISO PMID:11679970; ISO PMID:11758828
- Vegfa (vascular endothelial growth factor A): ISO from CTD PMID:18416461; ISO PMID:26627607
- Dguok (deoxyguanosine kinase): ISO from CTD
- Ngfr (nerve growth factor receptor (TNFR superfamily, member 16)): ISO PMID:22292477
- Cx3cl1 (C-X3-C motif chemokine ligand 1): ISO PMID:21347560
- Pten (phosphatase and tensin homolog): ISO PMID:14525948
- Il1b (interleukin 1 beta): ISO PMID:15951934
- Serpinf1 (serine (or cysteine) peptidase inhibitor, clade F, member 1): ISO PMID:22024088
- Xdh (xanthine dehydrogenase): ISO PMID:10562591
- Arrb2 (arrestin, beta 2): ISO PMID:24337852 | treatment, ISO PMID:24719556
- Prl (prolactin): ISO PMID:17119344
- Dcdc2a (doublecortin domain containing 2a): ISO from ClinVar PMID:25557784
- Pik3r1 (phosphoinositide-3-kinase regulatory subunit 1): ISO PMID:11826414
- Ccl2 (C-C motif chemokine ligand 2): ISO PMID:17161183
- Th (tyrosine hydroxylase): ISO PMID:19968782
- Avp (arginine vasopressin): ISO PMID:18987488; ISO from CTD PMID:6696534
- Edn1 (endothelin 1): ISO PMID:17214938
- Nr1d1 (nuclear receptor subfamily 1, group D, member 1): treatment, ISO PMID:24497272
- Prkcd (protein kinase C, delta): ISO PMID:17659678
- Grk2 (G protein-coupled receptor kinase 2): ISO PMID:16142243 | treatment, ISO PMID:25469036
- Nr1h4 (nuclear receptor subfamily 1, group H, member 4): treatment, ISO PMID:19418582
- Ednrb (endothelin receptor type B): ISO PMID:17214938
- Tmem67 (transmembrane protein 67): ISO PMID:29112083
- Tnfrsf13b (tumor necrosis factor receptor superfamily, member 13b): ISO from ClinVar PMID:16007086
- Tjp2 (tight junction protein 2): ISO from ClinVar PMID:25741868
- Angpt2 (angiopoietin 2): ISO PMID:19070926
- Mapk1 (mitogen-activated protein kinase 1): ISO PMID:11259371
- Pkd1 (polycystin 1, transient receptor potential channel interacting): ISO from ClinVar
- Hmox1 (heme oxygenase 1): ISO PMID:16830363
- Ren1 (renin 1 structural): ISO PMID:12854169
- Bdkrb2 (bradykinin receptor, beta 2): ISO PMID:19950773
- Gch1 (GTP cyclohydrolase 1): treatment, ISO PMID:35004731
- Tnf (tumor necrosis factor): ISO PMID:9198288; ISO PMID:9834372 | treatment, ISO PMID:10070045; ISO PMID:7875478; ISO PMID:9537427
- Alox5 (arachidonate 5-lipoxygenase): ISO PMID:11832453
- F5 (coagulation factor V): IEP PMID:2777210
- Ednra (endothelin receptor type A): ISO PMID:17214938
- Cpeb4 (cytoplasmic polyadenylation element binding protein 4): ISO PMID:26627607 | treatment, IMP PMID:26627607
- Vash1 (vasohibin 1): disease progression, ISO PMID:24390792 | treatment, ISO PMID:24390792
- Ptgs2 (prostaglandin-endoperoxide synthase 2): ISO PMID:17876871
- Avpr1a (arginine vasopressin receptor 1A): ISO PMID:12641544
- Ddc (dopa decarboxylase): ISO PMID:18457899
- Jak2 (Janus kinase 2): severity, IMP PMID:26385087
- Timp2 (tissue inhibitor of metalloproteinase 2): ISO PMID:17351970
- Nos1 (nitric oxide synthase 1, neuronal): treatment, ISO PMID:10727442
- Dbh (dopamine beta hydroxylase): ISO PMID:19968782
- Adm (adrenomedullin): IDA PMID:15086360
- Nos3 (nitric oxide synthase 3, endothelial cell): ISO PMID:10889169; ISO PMID:16142243; ISO from CTD PMID:18070013 | treatment, ISO PMID:29263339
- Smpd1 (sphingomyelin phosphodiesterase 1, acid lysosomal): ISO from ClinVar PMID:1618760
- Hsp90aa1 (heat shock protein 90, alpha (cytosolic), class A member 1): ISO PMID:19383083
- Cpeb1 (cytoplasmic polyadenylation element binding protein 1): ISO PMID:26627607 | treatment, IMP PMID:26627607

Further genes annotated to more specific terms (8):
Ace, Alb, Gimap5, Itgb3, Jag1, Mthfr, Serpine1, Sst

Identifier: DOID:10762
Synonyms: Cruveilhier Baumgarten Syndrome; NCPH
Parent terms: is a hepatic vascular disease
Child terms with annotated genes: esophageal varix (4); Noncirrhotic Portal Hypertension 1 (1); Banti's Syndrome (4); Noncirrhotic Portal Hypertension 2 (1)
